# RNA transmembrane transporter activity

Organism: Caenorhabditis elegans
Source: Gene Ontology annotations
Aspect: molecular function
Evidence codes: IBA biological aspect of ancestor; IDA direct assay; IMP mutant phenotype

Enables the transfer of RNA, ribonucleic acid, from one side of a membrane to the other.

Genes annotated directly (4):
- C08A9.3 (SID1 transmembrane family member 1): enables, IBA
- chup-1 (Cholesterol uptake protein 1): enables, IBA
- sid-1 (Systemic RNA interference defective protein 1): enables, IDA PMID:12970568; IMP PMID:12970568; IBA
- C30E1.4 (SID1 transmembrane family member 1): enables, IBA

Identifier: GO:0051033
Parent terms: is a nucleic acid transmembrane transporter activity
